Organism: Homo sapiens
Source: Harmonizome dataset DisGeNET Gene-Phenotype Associations
Set type: phenotype
Association: gene-phenotype associations curated from genetic association studies
Measurement: genetic association by data aggregation from genome-wide association and other genetic association studies

Genes (7):
- HK1 (hexokinase 1)
- FIG4 (FIG4 phosphoinositide 5-phosphatase)
- SOX10 (SRY-box transcription factor 10)
- CTDP1 (CTD phosphatase 1)
- CNTNAP1 (contactin associated protein 1)
- GDAP1 (ganglioside induced differentiation associated protein 1)
- EGR2 (early growth response 2)

Set: Peripheral Hypomyelination
Reduced amount of myelin in the nervous system resulting from defective myelinogenesis in the peripheral nervous system. (Human Phenotype Ontology, HP_0007182)
Link: https://www.disgenet.org/browser/0/1/0/C4024927
